Set: PMC3070611__F4
Species: Homo sapiens
Database: Harmonizome dataset PFOCR Pathway Figure Associations 2023
Description: One of experimental result from pathways intersection (Pathway Figure Optical Character Recognition, )
Study: PMC3070611
Link: https://pfocr.wikipathways.org/figures/PMC3070611__F4.html
Set type: pathway

Genes (7):
CEBPD, HES1, HES5, KRAS, PTEN, RALGDS, ZRANB3
